# positive regulation of sclerotome development

Organism: Macaca mulatta
Source: Gene Ontology annotations
Aspect: biological process
Evidence codes: IEA electronic annotation

Any process that increases the rate, frequency, or extent of the progression of the sclerotome over time, from its initial formation to the mature structure. The sclerotome is the portion of the somite that will give rise to a vertebra.

Genes annotated directly (1):
- SHH (sonic hedgehog signaling molecule): involved in, IEA

Identifier: GO:0061189
Parent terms: is a positive regulation of developmental process; is a regulation of sclerotome development
Regulates: positively regulates sclerotome development
